Organism: Rattus norvegicus
Source: Alliance of Genome Resources disease annotations
Evidence codes: IEA electronic annotation

Associated genes (1):
- Enam (enamelin): implicated via orthology, IEA based on ENAM (Hsa), Enam (Mmu)

Disease: amelogenesis imperfecta type 1B
An amelogenesis imperfecta that has material basis in heterozygous mutation in the enamelin gene (ENAM) on chromosome 4q13.
Identifier: DOID:0110052
Synonyms: AI1B; AIH2; amelogenesis imperfecta type IB; hereditary localized enamel hypoplasia; hypoplastic local amelogenesis imperfecta, autosomal dominant
Parent terms: is a autosomal dominant disease; is a amelogenesis imperfecta
